GREB1 mAb (GREB1)
Homo sapiens, Harmonizome dataset NURSA Protein Complexes

Set type: protein complex
Association: protein-protein complex associations by identification of protein in complex recovered using IP-MS
Measurement: protein complex by immuno-precipitation followed by mass spectrometry

Genes (62):
- OR6N2 (olfactory receptor family 6 subfamily N member 2)
- DOP1B (DOP1 leucine zipper like protein B)
- RYR1 (ryanodine receptor 1)
- HSPA1L (heat shock protein family A (Hsp70) member 1 like)
- TOP2A (DNA topoisomerase II alpha)
- UBA52 (ubiquitin A-52 residue ribosomal protein fusion product 1)
- PUF60 (poly(U) binding splicing factor 60)
- GREB1L (GREB1 like retinoic acid receptor coactivator)
- CARNS1 (carnosine synthase 1)
- TUBA3E (tubulin alpha 3e)
- SF3B3 (splicing factor 3b subunit 3)
- HSPA4 (heat shock protein family A (Hsp70) member 4)
- CLTC (clathrin heavy chain)
- HSPA1B (heat shock protein family A (Hsp70) member 1B)
- PRKD2 (protein kinase D2)
- MYH9 (myosin heavy chain 9)
- ACTG2 (actin gamma 2, smooth muscle)
- PKDREJ (polycystin family receptor for egg jelly)
- CCAR2 (cell cycle and apoptosis regulator 2)
- IL15RA (interleukin 15 receptor subunit alpha)
- INTS1 (integrator complex subunit 1)
- TUBB4B (tubulin beta 4B class IVb)
- GLA (galactosidase alpha)
- WASHC2C (WASH complex subunit 2C)
- RAD21 (RAD21 cohesin complex component)
- GPHN (gephyrin)
- FLNB (filamin B)
- MRM1 (mitochondrial rRNA methyltransferase 1)
- KLHL23 (kelch like family member 23)
- HSP90AB1 (heat shock protein 90 alpha family class B member 1)
- PPP4C (protein phosphatase 4 catalytic subunit)
- CLTCL1 (clathrin heavy chain like 1)
- KDM1A (lysine demethylase 1A)
- RBBP7 (RB binding protein 7, chromatin remodeling factor)
- EEF1D (eukaryotic translation elongation factor 1 delta)
- NFIA (nuclear factor I A)
- HSPA6 (heat shock protein family A (Hsp70) member 6)
- ASIC5 (acid sensing ion channel subunit family member 5)
- B3GLCT (beta 3-glucosyltransferase)
- FLNA (filamin A)
- DDB1 (damage specific DNA binding protein 1)
- SOWAHC (sosondowah ankyrin repeat domain family member C)
- HSPA2 (heat shock protein family A (Hsp70) member 2)
- EEF1A2 (eukaryotic translation elongation factor 1 alpha 2)
- LMNA (lamin A/C)
- TUBB2A (tubulin beta 2A class IIa)
- LAMA5 (laminin subunit alpha 5)
- RAD50 (RAD50 double strand break repair protein)
- HSP90AA1 (heat shock protein 90 alpha family class A member 1)
- TUBB6 (tubulin beta 6 class V)
- TUBA1C (tubulin alpha 1c)
- FKBP15 (FKBP prolyl isomerase family member 15)
- GREB1 (growth regulating estrogen receptor binding 1)
- HSPA8 (heat shock protein family A (Hsp70) member 8)
- DDX5 (DEAD-box helicase 5)
- EEF1G (eukaryotic translation elongation factor 1 gamma)
- HNRNPU (heterogeneous nuclear ribonucleoprotein U)
- ZFC3H1 (zinc finger C3H1-type containing)
- RANBP2 (RAN binding protein 2)
- TUBB (tubulin beta class I)
- HSPB1 (heat shock protein family B (small) member 1)
- VCP (valosin containing protein)
